Kinome_433
Homo sapiens, DSigDB

Evidence: kinase inhibitor profiling, Roche panel

Targets (3):
- AURKA (aurora kinase A): Ki 10.0 nM
- FLT1 (fms related receptor tyrosine kinase 1): Ki 1.99526 nM
- KDR (kinase insert domain receptor): Ki 5.01187 nM
